GO term: response to peptide hormone
Species: Sus scrofa
Database: Gene Ontology annotations
Description: Any process that results in a change in state or activity of a cell or an organism (in terms of movement, secretion, enzyme production, gene expression, etc.) as a result of a peptide hormone stimulus. A peptide hormone is any of a class of peptides that are secreted into the blood stream and have endocrine functions in living animals.
Identifier: GO:0043434
Synonyms: response to peptide hormone stimulus; response to polypeptide hormone stimulus
Parent terms: is a response to hormone; is a response to nitrogen compound; is a response to oxygen-containing compound
Child terms with annotated genes: response to insulin (91); response to glucagon (8); response to luteinizing hormone (5); response to corticotropin-releasing hormone (5); response to growth hormone (16); cellular response to peptide hormone stimulus (119); response to gonadotropin-releasing hormone (5); response to thyrotropin-releasing hormone (1); response to melanocyte-stimulating hormone (1); response to angiotensin (11)
Aspect: biological process
Evidence codes: IBA biological aspect of ancestor; IEA electronic annotation

Genes annotated directly (3):
- IGFBP3 (insulin like growth factor binding protein 3): involved in, IEA
- IGFBP5 (insulin like growth factor binding protein 5): involved in, IEA
- STAT3 (signal transducer and activator of transcription 3): involved in, IEA; IBA

Genes annotated directly: involved in, IBA (7):
LOC100520832 LOC100624628 PRLH STAT1 STAT2 STAT5A STAT5B

Further genes annotated to more specific terms (139):
SLC2A4, SOCS7, ZDHHC7, MAPK3, CAMK2A, LPIN3, CRHBP, INSR, JAK2, POMC, PIK3R3, SRC, DNAI1, AGTRAP, GH1, SYAP1, PIK3R2, EDN1, OGT, SESN3, LEP, AKT3, PDK2, RARB, JAK3,
GPER1, GHR, BCAR3, IGFBP2, STXBP4, FOXO4, NR4A1, PCSK9, PARP1, PDK4, JAK1, MAS1, GHRHR, AGTR2, SLC27A4, SOS2, EGR1, PRKDC, CAPN10, PRKCI, PKM, C2CD5, CRHR1, AGTR1, PLA2G1B,
DPEP1, IRS2, MEAK7, FER, CAV2, TSHR, AGT, TCF12, TSC1, PRKCZ, ACE, INSIG2, MTCL2, CITED1, CREB1, DENND4C, CRY2, RAF1, HDAC9, KAT2B, GSK3A, POU4F2, PLA2G2A, TBC1D4, OTOP1,
CELA2, GLP1R, AKT2, FOXC2, RETN, RB1, IRS4, RELA, BGLAP, TGFBR3, LOC100620339, GCGR, TYK2, IRS1, SOCS2, RPS6KB1, LHCGR, INSRR, LPIN2, TRARG1, PCK1, PRKAR1A, GNAS, CYP11A1, INPP5K,
NR4A2, SLC2A1, IRS3, GPR173, SLC27A1, CRY1, INHBB, ENPP1, MTOR, EDNRA, NFKB1, A0A8W4FK06, GCG, A1BG, MAPKAP1, RARRES2, PIK3R1, GNRHR, INS, FOXO1, ZBTB7B, RARG, GRB10, GLP2R, TRIM16,
NPR2, CYP11B1, GNRHR2, INSIG1, GRB14, APC, PKLR, PPARG, PDPK1, SLC25A33, CPEB2, GPLD1, GOT1, KCNQ1
